Organism: Rattus norvegicus
Source: Rat Genome Database disease ontology annotations
Evidence codes: ISO sequence orthology

Genes annotated directly (1):
- Trpv3 (transient receptor potential cation channel, subfamily V, member 3): ISO from OMIM; ISO from ClinVar PMID:25741868

Disease: focal nonepidermolytic palmoplantar keratoderma 2
A focal nonepidermolytic palmoplantar keratoderma that has material basis in heterozygous mutation in the TRPV3 gene on chromosome 17p13.2.
Identifier: DOID:0111711
Synonyms: FNEPPK2
Parent terms: is a autosomal dominant disease; is a focal nonepidermolytic palmoplantar keratoderma
